microRNA set: response to caloric restriction
Species: Homo sapiens
Database: miEAA, miRPathDB GO Biological process mature

microRNAs (1):
- hsa-miR-199a-5p
